# hyper IgE recurrent infection syndrome 2

Organism: Mus musculus
Source: Alliance of Genome Resources disease annotations
Evidence codes: IEA electronic annotation

A hyper IgE syndrome that has material basis in homozygous or compound heterozygous mutation in the DOCK8 gene on chromosome 9p24.

Associated genes (1):
- Dock8 (dedicator of cytokinesis 8): implicated via orthology, IEA based on DOCK8 (Hsa)

Identifier: DOID:0080594
Synonyms: autosomal recessive hyper-IgE recurrent infection syndrome 2; autosomal recessive hyper-IgE syndrome 2 with recurrent infections; COMBINED IMMUNODEFICIENCY DUE TO DOCK8 DEFICIENCY; DOCK8 DEFICIENCY; DOCK8-RELATED CONDITION; HIES2
Parent terms: is a autosomal recessive disease; is a hyper IgE syndrome
